Organism: Homo sapiens
Source: ChEA3 tissue library, urinary
Content: genes co-expressed with the factor in samples of this tissue

Co-expressed genes (300):
SRMS, RNF223, ARHGAP23, SLC29A3, MISP, MYH14, B3GALT4, RBBP8NL, UNC93B1, RP11-757F18.3, ALOX15, SACK1H, NHSL3, CAPN1, KRT7, PPP1R3D, THEM6, ELF3, CDC42BPG, TFAP2C, MMEL1, SERINC2, WNT10A, SPINT2, SPINT1,
TACSTD2, IGKV2OR2-10, TNFRSF21, PTGES, VGLL1, PRSS22, PRR15, CORO2A, FGD3, KRT19, WNT7B, HSD17B1P1, GMIP, C6orf132, TJP3, NTF4, CLIC3, ACTL10, CLDN4, PLXNA1, TMC6, TMEM238, RAB25, EPN3, CNKSR1,
GJD3, FOXA1, GATA3, LY6E, RP11-81M19.3, MROH6, GALNT3, CTB-60B18.22, KDF1, ST14, RP11-1166P10.1, PVRIG2P, SMIM22, FOXQ1, AC093162.5, ARHGAP27, CDC50B, CBLC, PCNX3, S100P, VILL, UPK3B, KCNN4, ALPG, PKP3,
DTX4, DGKQ, ABCA7, TEKT5, ESRP1, RXRA, MSX2, ESRP2, RIPK4, BBLN, AP1M2, SRC, SREBF1, STXBP2, LRP11, AVPI1, LAMA5, RP11-350O14.18, LSR, SLC16A8, ABHD16B, B3GNT3, EDARADD, OR7E62P, BCL9L,
CGB7, TMC4, TNFAIP2, MB, S100A5, NAPRT, OTUD1, TMEM184A, HID1, FAM110A, LASP1, TRIM31, CALHM3, PIK3C2B, SLC49A4, SEPTIN9, POU2AF2, ARRDC1, CNNM4, FSCN2, RP11-719K4.3, PTGER4, TOM1L2, ITGB4, LPCAT4,
CH507-42P11.2, RP11-34P13.16, IDH1, SOX21, BATF, RAI1, SLC39A11, BNIP5, GIPC1, OR7E91P, GPR78, LPAR5, PLEKHS1, MBOAT7, PWWP2B, PROM2, RARG, MPRIP, EVPL, RNF225, SIK1, JUP, RP11-205A8.3, ANXA11, TRIM16,
DNAJC5, SLC44A2, EPB41L1, UPK1B, TRAF4, ALPP, PTPRU, SLC45A3, PABPC1, IFNL3P1, CDH1, GRHL2, RP13-766D20.1, PROKR2, RNPEP, PDLIM1, FOXO6, RP11-544M22.13, LRP5, PEDS1-UBE2V1, PCDH1, MAPK13, NHLRC1, CRACDL, OR4K7P,
TINAGL1, TMEM54, HNRNPA1P33, TNK2, PRICKLE3, BCAT2, WFS1, KRT8, GPR87, ZDHHC5, PIEZO1, INAVA, LGALS9C, GRIN2D, ST3GAL4, PLEKHF2, OSR2, ABHD12, CEBPA, LOC440461, VSIR, OVOL1, RAP2B, UNC13D, B3GNT9,
CEP170B, FLII, SCPEP1, ARHGEF18, PLEKHA6, KRT9, BICDL2, MUC20, RP11-253M7.3, TLCD1, EPHA1, RP11-434C1.4, GALNT2, FBLN1, PLXNB2, PLEKHA7, ZBTB42, EVPLL, MYD88, FXYD3, MICAL2, NR2F6, ELMO3, ARSH, CORO1B,
DIPK2A, SOWAHB, LRRC1, PLEKHG6, RHBDL2, DPP3, PPP6R1, C20orf202, DGCR2, GALNT12, RP11-529A4.7, RNPEPL1, IDUA, C19orf33, BIK, DOK7, CRYBG2, STS, CHMP4B, SSH3, ID1, CTB-60B18.23, B4GALT1, TTC22, SNCG,
PLCB3, KRT17P1, GKN1, SLC37A2, OSBPL7, SIRT7, SLC16A5, SH3BP1, LGALS3BP, WNT6, KLF5, ABCC11, CHMP4C, RP11-807H22.6, PPDPF, CSTB, IER5, POU3F1, CCL17, NECTIN1, RAB11FIP4, CRB3, CNN2P1, AP5B1, GNA15,
UPK2, FUT3, TBC1D2, TLNRD1, PACSIN3, GJB3, SLC9A8, TMEM63B, CLDN9, AGR3, CAMK2G, BCAN, MICALL1, PRKCD, CDC42EP4, IGFL1P1, STK24, PIGT, RNF39, MKRN2OS, AC018755.16, CST6, LRRC26, PTK6, KRT87P

Transcription factor: OVOL2 (ovo like zinc finger 2)
